# DMRTB1 (DMRT like family B with proline rich C-terminal 1)

Organism: Homo sapiens
Source: ChEA3 tissue library, circulatory
Content: genes co-expressed with the factor in samples of this tissue

Co-expressed genes (300):
RPL39P31, RP11-149F8.4, AC009963.4, RP11-374M1.7, PRSS29P, RPL39P25, RP11-178H8.3, AVP, RP11-485B17.10, VN1R46P, AC073135.2, RP11-463C8.4, LRRC26, HBZP1, AC016700.4, UTS2R, RSL24D1P11, PRAC2, CH507-145C22.2, AC007326.12, C11orf86, DAP3P1, RPL23AP94, RP11-1217F2.22, MT1P1,
KLF14, KCNQ2, RP5-905H7.10, BSNDP2, KRT18P45, CTD-2587H24.4, LRIT2, BP-2171C21.4, OTP, IGFL1, KPNA7, FA2H, RP11-364B14.3, KRTDAP, PRTN3, SERPINA6, IRGC, RP11-34H11.6, RP11-681L4.1, CFAP90, INSM2, KISS1R, CDRT15P10, AC009133.22, SYNGR4,
MT1XP1, AP000721.4, RP11-325E14.2, CRYAA, PABPN1L, NDUFB4P8, SHISA8, ANKRD20A18P, CRYBG2, RP11-725G5.3, CITED4, RP11-341G5.2, DLL3, RP11-356M20.1, CATSPERZ, HAPLN2, MISP, FAM25A, RP11-895M11.2, CICP5, AC243734.1, PROC, F12, VSTM1, TMEM52,
CNFN, KDF1, AC007325.4, GJB3, ITPKA, TUBB7P, H2AB3, OPN1LW, TUBB8, CDIPTOSP, RPL23AP39, OR2B6, RPL7P39, C1QL1, CITED1, GFY, WFDC2, C1QL4, KREMEN2, IRX2-DT, TINAG, YPEL5P2, KCTD14, GEMIN8P4, PNMT,
RTN4R, LKAAEAR1, UBE2CP2, GLTPD2, TSSK1A, DDX11L5, VPREB3, CFAP73, GALR2, HSD11B2, MT2A, RASGEF1C, C1QTNF8, SMIM24, ASIP, MBLAC1, RARRES2P2, FAM25BP, PDZD4, KRT8, ZNF593, REG4, RP11-259G18.1, OR2W6P, EIF3KP2,
AP1M2, EBI3, RP13-726E6.2, MATN4, HOXD11, CFAP144, NRL, CORT, NPFF, TMEM160, H2BC16P, FBXO2, TGM4, NOTUM, SAC3D1, PDZK1IP1, KCNK7, CIB2, STRA13, LRRC61, EGR4, A3GALT2, CAMKV, RAP1GAP, FGFBP1,
MSLNL, RP11-416N13.1, GAD1, CCNO, MAD2L2, KRT32, RP1-131F15.2, RIBC1, TMEM61, LAGE3, TMEM278, NUDT1, HUS1B, GALNT14, NRG2, PKP3, DHDH, CAMK2N2, GAPDHP22, FAM241B, AC004556.1, MNX1, LY6K, ERLN, MTMR8,
RP11-1281K21.3, TMEM238, FAM209A, NBEAP3, CTD-2124B8.2, PQBP1, CLPSL2, LRRN4, S100A2, H2AZP6, FAM43B, RHOV, PARD6A, STK32C, NT5M, NCOR1P1, SLIT1, AURKAIP1, TMEM191B, HSPBP1, CAMSAP3, ECI1, RP11-348H3.5, MANEAL, CFAP100,
RP11-671E7.1, PKMYT1, TUBA3C, CD70, HOXC9, ABCC6P2, TMEM191A, DUSP9, BRSK2, RHEBL1, C6orf52, THUMPD3P1, HSD17B10, RANP3, S100A5, ANGPTL6, CDT1, KIAA0319, ROPN1L, UPK2, FAHD2CP, ADM5, EXOSC5, TRIM7, ATP4A,
SPATA33, GJB7, SPATA2L, NOSIP, ADISSP, LSR, PIERCE1, BRD9P2, PSCA, MAP7, AL161905.1, RP11-26J3.4, ACOT4, TNMD, LRRC46, RBFA, ACTR5, SYNGR3, PAFAH1B3, NSUN5, LY6D, ECE2, LBX1, CHRM4, RAB5CP2,
APOA4, MRPS15, SGF29, CLDND2, ACOT1, YJU2, ZBED10P, KRT16, RP11-700P18.2, BEGAIN, SUV39H1, FAHD2B, F8A1, TERT, TIMM17B, CA10, CENPM, BCL2L12, GPR3, PUSL1, ERI3, RRP1, PEMT, SYP, CTNNBL1,
AUNIP, ALYREF, LARGE2, ENDOG, PRSS22, CLYBL, AIMP1P2, PAM16, KRT18, RIMS3, ATP5F1D, OTX1, PYCR3, TTC9B, RNF152P1, RARRES2P6, H2AX, TRAIP, AC010900.2, DISP3, PSMG3, PCSK1N, TLCD1, CENPV, SMIM45
